Organism: Homo sapiens
Source: TransmiR v3, ChIP-seq

Level 1: binding at a predicted promoter (25):
- hsa-mir-10396a
- hsa-mir-12136
- hsa-mir-1302-10
- hsa-mir-1302-3
- hsa-mir-2467
- hsa-mir-3134
- hsa-mir-3143
- hsa-mir-3648-2
- hsa-mir-3664
- hsa-mir-4425
- hsa-mir-4440
- hsa-mir-4441
- hsa-mir-4503
- hsa-mir-4703
- hsa-mir-4728
- hsa-mir-4745
- hsa-mir-4793
- hsa-mir-5093
- hsa-mir-563
- hsa-mir-5706
- hsa-mir-6129
- hsa-mir-629
- hsa-mir-6513
- hsa-mir-6859-2
- hsa-mir-7-3

Level 2: binding at a promoter supported by high-throughput data (14):
hsa-mir-1236 hsa-mir-1253 hsa-mir-378g hsa-mir-4485 hsa-mir-4519 hsa-mir-4784 hsa-mir-5001 hsa-mir-5009 hsa-mir-5094 hsa-mir-578 hsa-mir-641 hsa-mir-6516 hsa-mir-6859-3 hsa-mir-762

Transcription factor: ZNF205 (zinc finger protein 205)
